# nucleoside triphosphate diphosphatase activity

Organism: Drosophila melanogaster
Source: Gene Ontology annotations
Aspect: molecular function
Evidence codes: IBA biological aspect of ancestor; IEA electronic annotation

Catalysis of the reaction: a nucleoside triphosphate + H2O = a nucleotide + H+ + diphosphate.

Genes annotated directly (2):
- CG8891 (uncharacterized protein): enables, IEA
- CG9515 (uncharacterized protein): enables, IEA; IBA

Further genes annotated to more specific terms (1):
- dUTPase (Deoxyuridine triphosphatase)

Identifier: GO:0047429
Synonyms: nucleoside-triphosphate diphosphatase activity; nucleoside-triphosphate diphosphohydrolase activity; nucleoside-triphosphate pyrophosphatase activity
Parent terms: is a pyrophosphatase activity
Child terms with annotated genes: dUTP diphosphatase activity (1); dITP diphosphatase activity (1); ITP diphosphatase activity (1); XTP diphosphatase activity (1)
